# GO0036120 cellular response to platelet derived growth factor stimulus

Organism: Mus musculus
Source: miEAA, miRWalk GO mature

microRNAs (7):
- mmu-miR-219a-5p
- mmu-miR-324-3p
- mmu-miR-223-3p
- mmu-miR-362-5p
- mmu-let-7b-5p
- mmu-miR-340-5p
- mmu-miR-149-5p
